# GOMF_CARBOHYDRATE_DERIVATIVE_TRANSMEMBRANE_TRANSPORTER_ACTIVITY

Organism: Mus musculus
Source: MSigDB 2026.2.Mm, GO molecular function

carbohydrate derivative transmembrane transporter activity

Members (59):
- Slc29a3 (solute carrier family 29 (nucleoside transporters), member 3)
- Slc25a23 (solute carrier family 25 (mitochondrial carrier; phosphate carrier), member 23)
- Slc35d1 (solute carrier family 35 (UDP-glucuronic acid/UDP-N-acetylgalactosamine dual transporter), member D1)
- Slc28a2 (solute carrier family 28 (sodium-coupled nucleoside transporter), member 2)
- Slc46a2 (solute carrier family 46, member 2)
- Slc15a3 (solute carrier family 15, member 3)
- Slc35b4 (solute carrier family 35, member B4)
- Slc37a2 (solute carrier family 37 (glycerol-3-phosphate transporter), member 2)
- Slc17a9 (solute carrier family 17, member 9)
- Slc25a26 (solute carrier family 25 (mitochondrial carrier, phosphate carrier), member 26)
- Slc29a2 (solute carrier family 29 (nucleoside transporters), member 2)
- Slc35d2 (solute carrier family 35, member D2)
- Mfsd2a (MFSD2 lysolipid transporter A, lysophospholipid)
- Slc35b1 (solute carrier family 35, member B1)
- Slc25a5 (solute carrier family 25 (mitochondrial carrier, adenine nucleotide translocator), member 5)
- Slc17a5 (solute carrier family 17 (anion/sugar transporter), member 5)
- Slc35d3 (solute carrier family 35, member D3)
- Slc25a4 (solute carrier family 25 (mitochondrial carrier, adenine nucleotide translocator), member 4)
- Slc35a5 (solute carrier family 35, member A5)
- Slc22a2 (solute carrier family 22 (organic cation transporter), member 2)
- Slc25a25 (solute carrier family 25 (mitochondrial carrier, phosphate carrier), member 25)
- Panx1 (pannexin 1)
- Spns1 (SPNS lysolipid transporter 1, lysophospholipid)
- Slc35a4 (solute carrier family 35, member A4)
- Slc25a24 (solute carrier family 25 (mitochondrial carrier, phosphate carrier), member 24)
- Unc93a2 (unc-93 homolog A2)
- Slc35a3 (solute carrier family 35 (UDP-N-acetylglucosamine (UDP-GlcNAc) transporter), member 3)
- Slc35g3 (solute carrier family 35, member G3)
- Abcc3 (ATP-binding cassette, sub-family C member 3)
- Abcc5 (ATP-binding cassette, sub-family C member 5)
- Slc25a41 (solute carrier family 25, member 41)
- Ank (progressive ankylosis)
- Slc35b3 (solute carrier family 35, member B3)
- Slc28a2b (solute carrier family 28 member 2b)
- Slc50a1 (solute carrier family 50 (sugar transporter), member 1)
- Slc25a42 (solute carrier family 25, member 42)
- Slc37a4 (solute carrier family 37 (glucose-6-phosphate transporter), member 4)
- Tmem241
- Slc25a31 (solute carrier family 25 (mitochondrial carrier; adenine nucleotide translocator), member 31)
- Slc35b2 (solute carrier family 35, member B2)
- Slc35a1 (solute carrier family 35 (CMP-sialic acid transporter), member 1)
- Slc37a1 (solute carrier family 37 (glycerol-3-phosphate transporter), member 1)
- Slc29a4 (solute carrier family 29 (nucleoside transporters), member 4)
- Slc22a1 (solute carrier family 22 (organic cation transporter), member 1)
- Slc35c1 (solute carrier family 35, member C1)
- Slc25a17 (solute carrier family 25 (mitochondrial carrier, peroxisomal membrane protein), member 17)
- Slc5a1 (solute carrier family 5 (sodium/glucose cotransporter), member 1)
- Slc28a1 (solute carrier family 28 (sodium-coupled nucleoside transporter), member 1)
- Unc93a (unc-93 homolog A)
- Abcc4 (ATP-binding cassette, sub-family C member 4)
- Slc35a2 (solute carrier family 35 (UDP-galactose transporter), member A2)
- Slc5a2 (solute carrier family 5 (sodium/glucose cotransporter), member 2)
- Lrrc8a (leucine rich repeat containing 8A VRAC subunit A)
- Slc28a3 (solute carrier family 28 (sodium-coupled nucleoside transporter), member 3)
- Slc35e3 (solute carrier family 35, member E3)
- Slc15a4 (solute carrier family 15, member 4)
- Slc19a1 (solute carrier family 19 (folate transporter), member 1)
- Slc29a1 (solute carrier family 29 (nucleoside transporters), member 1)
- Atp2a1 (ATPase, Ca++ transporting, cardiac muscle, fast twitch 1)

Exact source: GO:1901505
